Captopril Action Pathway
Homo sapiens, SMPDB, Enrichment Map gene sets

Identifier: SMP0000146

Genes (3):
REN, AGT, ACE
